Organism: Homo sapiens
Source: miEAA, NPInter mature

microRNAs (55):
hsa-miR-1236-3p, hsa-miR-1252-5p, hsa-miR-1261, hsa-miR-1273c, hsa-miR-1299, hsa-miR-1305, hsa-miR-1321, hsa-miR-138-2-3p, hsa-miR-140-3p, hsa-miR-141-3p, hsa-miR-146a-3p, hsa-miR-15a-3p, hsa-miR-15b-3p, hsa-miR-186-3p, hsa-miR-187-3p, hsa-miR-2110, hsa-miR-216b-5p, hsa-miR-221-3p, hsa-miR-222-3p, hsa-miR-302a-3p, hsa-miR-302b-3p, hsa-miR-302c-3p, hsa-miR-302d-3p, hsa-miR-3120-3p, hsa-miR-3125,
hsa-miR-3148, hsa-miR-3153, hsa-miR-3159, hsa-miR-3167, hsa-miR-3173-3p, hsa-miR-3187-3p, hsa-miR-3198, hsa-miR-33a-3p, hsa-miR-372-3p, hsa-miR-411-3p, hsa-miR-4261, hsa-miR-4263, hsa-miR-4289, hsa-miR-4307, hsa-miR-4309, hsa-miR-432-3p, hsa-miR-466, hsa-miR-485-3p, hsa-miR-493-3p, hsa-miR-494-3p, hsa-miR-508-3p, hsa-miR-516b-3p, hsa-miR-541-3p, hsa-miR-548c-3p, hsa-miR-548v,
hsa-miR-576-3p, hsa-miR-579-3p, hsa-miR-588, hsa-miR-944, hsa-miR-96-3p

microRNA set: PEX11B
